microRNA set: Pyrin domain binding (GO:0032090)
Species: Homo sapiens
Database: miEAA, GO Annotations indirect mature

microRNAs (50):
hsa-miR-6749-3p, hsa-miR-6889-5p, hsa-miR-3135b, hsa-miR-4784, hsa-miR-128-1-5p, hsa-miR-1233-3p, hsa-miR-2467-5p, hsa-miR-3922-5p, hsa-miR-128-2-5p, hsa-miR-561-5p, hsa-miR-485-5p, hsa-miR-4430, hsa-miR-7106-5p, hsa-miR-7154-3p, hsa-miR-6892-3p, hsa-miR-877-3p, hsa-miR-6894-5p, hsa-miR-548aw, hsa-miR-6825-5p, hsa-miR-518a-5p, hsa-miR-6884-5p, hsa-miR-4753-5p, hsa-miR-1304-5p, hsa-miR-6777-5p, hsa-miR-3150b-3p,
hsa-miR-193b-5p, hsa-miR-450b-5p, hsa-miR-6499-3p, hsa-miR-642a-5p, hsa-miR-3975, hsa-miR-1915-3p, hsa-miR-3652, hsa-miR-1225-3p, hsa-miR-6765-5p, hsa-miR-527, hsa-miR-3188, hsa-miR-4469, hsa-miR-1251-3p, hsa-miR-17-3p, hsa-miR-124-3p, hsa-miR-6515-3p, hsa-miR-676-5p, hsa-miR-766-5p, hsa-miR-6764-5p, hsa-miR-335-5p, hsa-miR-2276-5p, hsa-miR-513a-5p, hsa-miR-6807-5p, hsa-miR-765, hsa-miR-6781-5p
